Nuclear Type Mitochondrial Complex I Deficiency 36
Rattus norvegicus, Rat Genome Database disease ontology annotations

Identifier: DOID:9001378
Synonyms: MC1DN36
Parent terms: is a nuclear type mitochondrial complex I deficiency
Evidence codes: ISO sequence orthology

Genes annotated directly (1):
- Ndufc2 (NADH:ubiquinone oxidoreductase subunit C2): ISO from OMIM
